# 25-Hydroxyvitamin D2-25-glucuronide

Organism: Homo sapiens
Source: Harmonizome dataset HMDB Metabolites of Enzymes
Set type: metabolite
Association: protein-metabolite associations by manual literature curation
Measurement: association by literature curation

Genes (18):
GUSB, UGT1A1, UGT1A10, UGT1A3, UGT1A4, UGT1A5, UGT1A6, UGT1A7, UGT1A8, UGT1A9, UGT2A1, UGT2A3, UGT2B11, UGT2B15, UGT2B17, UGT2B28, UGT2B4, UGT2B7

Link: http://www.hmdb.ca/metabolites/HMDB10342
